Organism: Homo sapiens
Source: Enrichr library Rummagene signatures
Set type: gene sets mined from supplementary tables of open-access papers
Resource: https://rummagene.com/

Labelled down (1388):
INPP5A, DHTKD1, SLC38A5, FAM161A, KCNQ1, ZNF148, BCL7A, GGCX, CACNA2D1, OGN, SIPA1L1, BEX2, C6, LRRN2, TBX6, HIC1, NFIC, SLC25A35, TTC28, ADGRG6, SEMA3E, SNX12, ZNF354C, TTYH3, PLCE1,
DBP, GOLIM4, THRSP, COXFA4L2, ARHGEF15, SNAI2, IVD, HPN, ETV1, CEP70, NCALD, ACAP1, TBXA2R, MORN2, HNRNPCL4, TSPAN13, NICN1, CNFN, SLC29A1, BCKDHA, ACVR2B, CAMKK1, DGKZ, EFNB2, KIF26B,
ALMS1, CCL27, CRYL1, ALDH3A1, APOC1, NWD2, ALAS1, LCLAT1, RECK, KIAA1217, CLDN10, SMARCA2, LRP2, CCDC126, PM20D1, FCER2, RAD50, FBXL20, LIMCH1, TSPAN7, CNTN1, DDO, KLHL17, SEMA3C, SACS,
SLCO4C1, NDUFB11, DMPK, GNG7, SYP, FOXP1, SH3D19, GLI1, PRKAA2, GALM, IGFBP2, GSTK1, LGALS12, PTPN6, NOL3, SVIP, REEP6, AP1M2, SACK1B, ELF5, CBFA2T3, PRR15, ITPR1, GRP, ZC3HAV1L,
BMF, DAPL1, PCBD1, ULK1, TRPT1, TSNAXIP1, IRF4, RNF130, MYCLP1, COXFA4, GREB1, ACSS1, SNED1, TESC, GNPAT, DCHS1, YPEL1, PINK1, SYNM, APBB1, INVS, ARHGEF17, SYT17, NDP, LYRM9,
ADCY9, STARD9, CNPY2, CYP1A1, C1QTNF3, HR, HYKK, RALGAPA1, NME3, SORL1, DACT3, CTDSPL, SRPK3, IL17RE, CALCRL, PLXNA3, MUC20, SH3GL2, VLDLR, PNCK, SPTBN1, FCRLA, ITGB5, PHACTR2, KCNN2,
TBC1D9B, SEC14L3, MYH7, CPB1, MKS1, TMEM132D, PDCD4, ZMAT1, DUSP3, CERS4, RIDA, TNFRSF19, PAM, NPNT, BACE2, FBLN5, NRBP2, IPO8, SOX4, ITPRID1, ZBTB4, WSCD1, PRPS2, SERINC5, PLXNB1,
MLXIPL, AQP11, GJA4, ALX4, CNGB1, CAV2, CSAD, RIPPLY3, AKR7L, WNT1, CYBRD1, ROS1, TMEFF2, TCEANC2, PTPN4, WHRN, ART4, MPV17L, LRRC20, MGLL, LTBP3, VSNL1, ADAM19, ZFR2, ACOXL,
POMGNT2, PRXL2C, SHISA2, CLMN, PHF24, SMYD3, PCCB, PTPN3, ANAPC11, SLC17A5, CXCL12, RDM1, ZER1, TLE2, ZNF664, FAM174B, PHPT1, MBTPS1, MMRN2, SMAD9, LYZL4, CDC42BPG, EDNRB, LONRF1, ATP2A3,
PCLO, CHRDL1, ABTB1, CAVIN2, PPP1R14C, ATP13A4, CMC2, NR2F1, PTPRS, GSTZ1, SAPCD1, SEPTIN3, RORA, KANK4, ENTPD8, CLEC11A, PPFIBP2, NEURL2, KLHL24, RTKN2, BPHL, PLOD2, CADM1, ZKSCAN3, ZFTRAF1,
RNASE3, REPS2, EPB41L4B, IGDCC4, NDRG2, TSC2, NUPR2, LRAT, ZFAND1, FAM13C, HOXA7, SLC25A17, SCUBE1, KCNH2, CBX7, UTRN, VPS51, CARMIL3, CDC25B, ZNF704, NUMA1, PDK2, MSRB2, AGAP1, PSTK,
MRC2, HOXA5, FAM149A, ASPA, CDR2L, ADRB3, NIPA1, FAM78A, PRDM8, TMEM163, PRSS8, TSPAN18, ZCWPW1, CBS, AKR7A3, PDGFA, SCGB1C2, SLC5A1, DPP4, ATRN, PLCB1, RHEBL1, GPR155, ADI1, IMPDH1,
PIGZ, ST6GALNAC6, ZNF503, SMIM11, MBOAT2, GAS1, AHR, CNNM3, PCSK4, ALG14, ADGRL1, ATP6V1C2, VIPR1, PGM2L1, RMND5A, RGS3, INMT, EPAS1, ALDOC, REEP5, COBLL1, CYP27A1, BTBD6, CLEC4G, RTN2,
IGF1R, AAMDC, ABHD14B, CHAD, CENPV, OST4, SSPN, PTPRF, LAMB2, SSR1, UGGT2, SLC22A23, GPC3, MMP11, CDC14B, PLK5, FAM91A1, RAB3A, EPOR, KDR, RNASEH2C, MESP1, SNTA1, KIAA1958, ADH1B,
TAOK2, MAGIX, NTN4, LIFR, ST8SIA4, PALMD, MOGAT1, IFT80, SLC13A4, GRHPR, RADIL, QPCT, RGS9, DIPK2A, SLC25A10, LRRC8B, ADD3, ABCA2, TMEM132A, NRN1, TACC1, ATP2B2, MYO6, MAPT, KLF12,
IFT46, PPP1R16B, TRUB1, CYB5A, ANKRD24, MORN1, LRRC26, MIB2, CFAP65, TWSG1, SLC7A10, PRR5L, SRPX2, TBC1D4, MATCAP1, TFCP2L1, ATRAID, RBP4, TMEM100, ADH1C, CHD3, CIB2, SCARF2, MEX3B, MPST,
MACF1, GPT, GPC6, PCYOX1, RASL12, TGM4, ESPN, MAOA, DUSP26, EID1, SMAD6, USP11, RMDN2, HLA-DOB, DYNC1LI2, ADGRE2, NHLRC2, ZNF23, PCCA, AIF1L, CROCC, DYNLRB2, RASSF3, LDB2, PABPC4L,
HIGD1B, NAXD, OXLD1, MANBA, WFDC1, SLC25A27, TMEM106C, MAPK3, LDHB, CTF1, EGLN1, EIF4EBP2, MAMDC2, COLGALT2, ABCC3, MARVELD1, ARL15, LTBP2, DZANK1, TNXB, SFTPB, PIR, ST6GALNAC2, RSPH14, PDZK1IP1,
THRA, RTKN, APH1B, GLCCI1, SLC45A4, LTC4S, FAM20A, MVB12B, WSCD2, MSANTD3-TMEFF1, KLHL9, HLA-DOA, APLN, ADAM33, SCRN3, ABCA5, MISP3, HYAL2, TMEM178A, RPRM, TEAD2, CST8, RBP7, B4GAT1, HNRNPC,
TMEM184C, ARHGEF28, SOX17, SOX7, SLC25A36, GNG13, ACAA2, CXADR, H2AZ2, LENG8, APOE, MEIG1, NDST1, CAMK2A, VAT1, OMD, TGFB3, TEKTIP1, MID1IP1, ALOX5, SNAP23, RASGEF1A, FASN, FKBP7, PON1,
LEPR, ECM2, CHST8, VEGFA, MYLK, LAMP3, KCNK3, DPT, ARVCF, TM7SF2, MYOM3, NKAIN4, NONO, SRCIN1, LINGO1, SCN3B, NFIA, SH3RF3, CCKAR, BANK1, HS2ST1, COQ8A, ZBTB44, THBS3, SPECC1L,
TST, DSP, IGFLR1, HKDC1, PLEKHD1, FANCC, FAM222A, UBE2N, TLN2, KCNS3, RBPJL, TXNRD3, GPSM1, ZNF251, IQSEC1, SFTPD, PPP1R14A, OAZ2, CRACR2B, CHP2, FBXL16, RABGAP1L, HSPG2, CUL9, ANP32A,
CALML3, TET1, COL16A1, IL17RD, TPPP3, KCNK7, HSD17B4, NAXE, HNRNPH3, RNF144A, RAP2A, NPY1R, VPREB3, SPTSSA, ELAVL2, PLEKHA5, CCDC159, FUZ, DCAF8, MGAT3, MTSS1, PLCB2, SNPH, ZDHHC3, ALDH6A1,
GNG11, DYRK1B, SMIM13, MXI1, AASS, PKD2, FCGRT, FXYD2, GPR34, PTGFR, PTGR1, SNX22, PIGQ, TMEFF1, RGMA, KLK8, SMPDL3A, RPL27A, CFAP70, ABCA1, MPC2, ANKRD50, TMEM35B, LRRC75B, TBC1D16,
SLC48A1, P2RY1, NUP210, PCDHAC2, CA11, USP48, PPP1R3C, ADGRE5, GPIHBP1, SPNS2, TCIM, RNF207, NKX2-1, ZZZ3, SGIP1, SAMM50, MORN3, SYT7, NENF, SCRN2, ANG, AKAP7, DIXDC1, BMP6, SEMA6A,
TMEM232, LPCAT1, RCN3, GRB7, NGEF, CTHRC1, SERF1B, ADGRV1, NDNF, LPIN1, PLTP, EXTL1, SEMA4F, CCDC88C, ASPM, CFAP20, PITPNC1, FAM181B, ANP32CP, ABLIM3, CD2, PTPRG, CUX2, CLSTN2, RBP1,
KLHL13, SLC25A4, TPCN1, FXYD1, PNKD, MID2, COX7A2L, SESN3, HEXIM2, TMPRSS5, MYORG, BNIPL, STXBP4, PLSCR4, PTCH1, SLC34A2, CD300LG, ELAC1, KBTBD11, PLCH2, RNF186, CAND1, MATN4, HHIP, RAMP1,
GULP1, ANK3, KAZALD1, MOSPD3, SLC26A11, ALDH5A1, TXNDC16, SYNE2, PLEKHA6, P4HTM, PRKCZ, PMP22, TRIM7, MSH2, LRRIQ3, MXRA7, TEX15, POLR3G, KLHDC8B, B3GNT4, PAIP2, FGFR4, PRDM6, TRMT2B, MLC1,
TIMP2, IGFBP6, MBLAC2, UBE2E3, ADH1A, MAP1LC3B2, LRRC23, CDH4, ENTPD5, SCN7A, RAPGEFL1, LYPLAL1, HECA, PPA2, TCEAL1, MFAP4, AGMO, MCEE, TINAG, TMEM64, SLC24A4, TEF, TCP11L2, ECHDC2, SLC35F3,
APPL2, LXN, MMGT1, TACC2, PAMR1, CDH16, TRNP1, MEF2C, NEU2, HEBP2, TMEM14A, FECH, RPL22, METTL24, ABCB9, CDK19, PROCA1, ZDHHC2, MYL9, MTX3, FBP1, HCFC1R1, WWP1, BCAN, EDARADD,
MCC, TMEM109, TMEM94, SCGB3A2, WNT10B, EFNA1, APLP2, ADGRF3, GDF10, PTPDC1, PXMP2, DNAJC28, PPP2R2B, WIF1, IDUA, ZDHHC1, CHCHD10, KCNMB4, EPHX1, CAMK2N1, CHI3L1, SPAG4, PLBD1, OSBPL6, NEDD4,
EPDR1, AK7, CR2, SNX21, HMCN1, FHL1, SPATA6L, GSTT1, DIRAS2, SPPL3, ARHGEF25, NR1D2, RAB44, MMP15, DRC10, HDAC8, HDAC5, CD19, SLC30A9, ALDH4A1, BEX4, CAPRIN2, PIPOX, VWF, APLNR,
SALL2, DDX46, HLF, HSD17B8, LAMA2, SUSD4, RAPSN, TOX3, CPED1, SOAT1, MAP2K6, PCMTD2, PPP2R2C, NUDT12, TMEM245, CYP39A1, ACACA, PLLP, ATP2C1, PLAGL1, SLC4A5, EMC9, MCCC2, VWA1, HIP1,
GAMT, GABRP, NNT, RAD21, KIAA0586, TYRO3, SLC44A3, PPM1B, HES2, PCNT, PPP2CB, TMIE, SF1, TRIM2, FAM234A, CRIP1, LRRC17, STAG2, DPYSL3, OAT, ABI3BP, CCDC146, TSPAN12, RNASE2, WDR45,
SLC5A12, ARMCX5-GPRASP2, TECR, GFRA2, PYGM, RTN1, LRRN3, NHERF2, TCF21, SORD, TRIL, SCAMP1, PLEKHH2, FABP5, EVI5, TTC38, CTNND2, MAPRE2, ACKR4, PREX2, LYPD6, GCHFR, CCDC92, COX4I2, PFKM,
ADAM23, ABHD17A, VEGFB, GNG8, ENPEP, HACL1, PNLIPRP1, S100G, UPK3A, STMN1, ROBO1, IQCH, CFAP161, PIGP, TMEM116, AZGP1, DNAH6, LRRC74B, ACTC1, TMCC3, SLC22A17, ELAPOR1, BCAM, SLC24A3, CHST7,
SPINT2, SERTAD4, SCGB1C1, PTPRB, RBM33, SLC15A1, CBX6, C5, MYCT1, LPAR3, MEST, PTEN, CYP2F2P, EXOSC7, ESR2, ADK, ZNRF3, MYO1B, ARHGEF38, ACRBP, JMJD8, ADRB1, HCN1, FAIM2, KRT222,
SLC60A1, FZD3, TMEM200A, ZNF362, KCNIP4, STRBP, ANKRD44, MRPL34, COL14A1, DPP6, MAN2A2, SEC62, CYP26B1, ZNF532, EVA1B, NPW, PLA2G1B, BMX, PIK3R3, FHIT, IRS1, MEGF8, CAB39L, EMID1, CBX5,
TSHB, KATNAL1, DPYSL2, RGS11, L3HYPDH, REM1, BTBD3, TACR2, PODXL2, STMN2, TSPAN2, OLFML2A, SYN2, GAP43, PLXDC2, MPND, RGS2, MEGF6, CD79A, CPM, HUNK, THBD, SH3PXD2A, RASGRP3, HAUS1,
EMB, SLC25A23, LRP6, TSPAN15, ARHGEF19, ENDOV, MACROD1, USP46, WDR19, ATL1, OSBPL10, CHADL, HYDIN, COX6B2, LY6G6D, AK3, CRYZ, CDC25C, KIAA0825, GUCY1A1, ESYT3, SLX1A, DIPK1B, CLSTN1, FMO1,
RPRML, PIEZO2, RAB5B, USHBP1, TFAP4, ALDH2, MAPK8IP3, ESM1, GMCL2, OXCT1, C1QTNF7, GREM2, HTATSF1, HNRNPCL1, SBSPON, PRRC2B, ZNF106, TPRG1L, NOXA1, DHRS3, VKORC1, CA8, SGPP2, PEX6, CBR1,
NOTCH4, CRTAP, PCDH12, COL4A6, CREBL2, DNAH8, DNAH5, TCAP, DRC12, BEX1, AGO1, GUK1, CHPT1, NT5DC2, EZH1, VMAC, EVC, RNASE4, RPS11, HID1, POR, SLC18B1, CYREN, IDS, HACD3,
NOTUM, AKTIP, DCXR, DZIP1, HNRNPCL2, PNMA1, ZNF467, NEO1, HDAC11, TMEM106B, AMHR2, BCL11A, PPP1R9A, TFRC, RAVER2, TMEM119, LRRC4B, SIRT5, ARHGAP21, OCIAD2, TMEM50B, FZD6, CPN1, FMO5, CTSF,
CLIP3, SIX5, MFAP5, SP5, SERF1A, RSAD1, MAOB, GPRIN3, MAP1LC3B, PAQR6, ADAMTS7, KRT23, FAM13A, LMTK1, FOXN3, ZC2HC1C, KIF26A, ARAF, GTF2I, FGF1, CHST2, PLEKHB2, CDH22, ARRB1, N4BP3,
NR2F2, CAT, ID4, FGGY, ITGAE, CLDN8, TMEM35A, ARSK, HOXA2, CDKN2C, CARD10, GPR137C, TMTC1, P3H4, EGFLAM, UBE2NL, MEOX2, AMZ1, TRAPPC9, P3H3, NME4, NAP1L1, HEY1, RAP1GAP, AIFM3,
AARD, OGT, KMT5C, RPL31, CPD, PROSER3, ITGA1, ENTREP1, COL27A1, SFRP2, PDZD2, STEAP3, DHRS7, TPGS2, NPR2, NARF, IQCC, PGM5, ACE2, KCNA6, ZNF174, PDE8B, MYO5C, GPRASP1, AQP1,
SLC46A1, TIE1, ERC2, NREP, GDF1, RPS6KL1, STOX2, FBLN1, ANGPTL6, IZUMO4, LGI3, ESRRG, SYNGR1, DDC, ARAP3, FZD2, C1QTNF2, CMTM8, PRSS53, HADH, MYCL, PKD1, IKBIP, QDPR, MAP1LC3A,
CCDC28A, MS4A1, NADK2, MME, TMEM44, NME9, CPE, DYNLL2, ITGA8, MYCN, HNMT, CX3CR1, MAF1, RNF170, RPA1, TMEM150C, NFIB, STC1, YPEL3, SYTL2, POLR2E, RAB6B, CYP2F1, BNIP3L, SORT1,
CLEC3B, ME1, MOB3B, LTBP4, FOXF2, AKR7A2, NBEAL1, SCN5A, BSG, PHB1, SCUBE2, MFAP3L, TPPP, SETD7, YPEL4, CCL21, RASD2, MIA, GLS2, NOP10, MBNL3, PYGO1, NUP35, SRMS, CIBAR2,
NOTCH3, CIT, FAM178B, CTTNBP2, RNF43, MPV17, SERPINF1, DNASE2, CHST3, TMEM25, PCOLCE2, THNSL2, ACOT7, CA14, ST8SIA2, ABHD4, MTCL1, SESN1, MYH14, FABP1, MTSS2, HSF4, JUP, EMCN, EPHB6,
CDC14C, PPID, TBC1D30, RETSAT, LBH, PTOV1, SMS, PRELP, PRICKLE1, GAL3ST4, TMX3, SAT2, CNR2, CD36, HLA-DMB, EEF2K, MAGI2, BDH2, MPPED2, PADI3, LAMA3, KLHL21, ACOT13, PDK1, ETV5,
SPINK4, ADAMTS10, WBP1, USP13, EPHA1, SMO, MICAL2, UBE2A, DYNC2H1, ZMAT4, OPRM1, PTPRU, CRLF1, ADAM28, FN3K, PCYT2, EML1, ADAMTSL5, MYH10, SYN3, ZKSCAN4, VGLL4, FBXL7, HSBP1L1, TMTC2,
RFTN2, SLX1B, TEX11, KIT, RTN4RL1, MXRA8, FMO2, CFAP74, PRXL2B, PLEKHB1, PTP4A3, EFCC1, SC5D, NRCAM, VIPR2, IGSF10, NR3C2, TMEM42, RCAN2, ELOVL1, EDIL3, ELK3, PCP4L1, WDR6, IL17D,
ARHGEF9, ANAPC13, TSPAN32, CCR6, CEP97, COPZ2, DDAH2, SH3BGR, FGFR2, PCSK6, TSPAN17, UPK2, ANTXR2, SFTA2, MTURN, SLC9A2, SLC4A3, SGCE, ZNF318, HMGCS2, XPC, PGRMC1, GPRASP2, PIK3R2, TCEA3,
GFRA4, SMAD5, VAPB, BMP3, ACP6, DMD, CPNE5, GMCL1, SLC16A11, PPM1L, TMEM38A, SNX25, FZD7, FAM162A, AGO4, PDLIM3, SLITRK6, TSPYL4, CD81, SLC16A2, MIGA1, CALCOCO1, LRP4, IDH2, FABP5P3,
ANTXR1, PHLPP1, PPDPF, HNRNPUL1, SOX18, TNXA, ADARB1, SAMD12, TTC3, CAV1, DEPTOR, PYROXD2, KIFC2

Gene list: PMC8020120-mmc15.xlsx-DEGs-Conserved DN 1385 Genes
Study: PMC8020120
